# calcitriol binding

Organism: Macaca mulatta
Source: Gene Ontology annotations
Aspect: molecular function
Evidence codes: IEA electronic annotation

Binding to calcitriol. Calcitriol (1,25-dihydroxycholecalciferol) is the hormonally active form of vitamin D3.

Genes annotated directly (1):
- VDR (vitamin D receptor): enables, IEA

Identifier: GO:1902098
Synonyms: 1,25-dihydroxycholecalciferol binding; 1,25-dihydroxyvitamin D3 binding; 1alpha,25(OH)2 vitamin D3 binding; 1alpha,25(OH)2D3 binding; 1alpha,25-dihydroxycholecalciferol binding; 1alpha,25-dihydroxyvitamin D3 binding
Parent terms: is a D3 vitamins binding
